Organism: Homo sapiens
Source: DisGeNET, all sources
Class: Congenital Abnormality

Score 0.3 or more (16):
AGT, DDX6, ATN1, EDN1, FGF8, FOXC2, GATA2, NOS2, PCGF2, APC2, WDR37, ZNF292, ZMIZ1, STRA6, KAT8, ANKS6

Score 0.1 to 0.3 (32):
- AKT1 (AKT serine/threonine kinase 1)
- PIK3CA (phosphatidylinositol-4,5-bisphosphate 3-kinase catalytic subunit alpha)
- ASCL1 (achaete-scute family bHLH transcription factor 1)
- COL6A1 (collagen type VI alpha 1 chain)
- COL6A2 (collagen type VI alpha 2 chain)
- COL6A3 (collagen type VI alpha 3 chain)
- SLC26A3 (solute carrier family 26 member 3)
- DSP (desmoplakin)
- EDN3 (endothelin 3)
- FLI1 (Fli-1 proto-oncogene, ETS transcription factor)
- FLNB (filamin B)
- GDNF (glial cell derived neurotrophic factor)
- HIC1 (HIC ZBTB transcriptional repressor 1)
- IGF2 (insulin like growth factor 2)
- MT-TE (mitochondrially encoded tRNA glutamic acid)
- MYH7 (myosin heavy chain 7)
- NF1 (neurofibromin 1)
- PAFAH1B1 (platelet activating factor acetylhydrolase 1b regulatory subunit 1)
- PRKCSH (PRKCSH beta subunit of glucosidase II)
- PTPN11 (protein tyrosine phosphatase non-receptor type 11)
- PYGM (glycogen phosphorylase, muscle associated)
- RET (ret proto-oncogene)
- SOS1 (SOS Ras/Rac guanine nucleotide exchange factor 1)
- TF (transferrin)
- YWHAE (tyrosine 3-monooxygenase/tryptophan 5-monooxygenase activation protein epsilon)
- PHOX2B (paired like homeobox 2B)
- TRMU (tRNA mitochondrial 2-thiouridylase)
- SMOC1 (SPARC related modular calcium binding 1)
- DIS3L2 (DIS3 like 3'-5' exoribonuclease 2)
- FLCN (folliculin)
- H19 (H19 imprinted maternally expressed transcript)
- CRPPA (CDP-L-ribitol pyrophosphorylase A)

Score below 0.1, mostly text-mined (51):
- FBN1 (fibrillin 1)
- PKD2 (polycystin 2, transient receptor potential cation channel)
- ALB (albumin)
- CEACAM1 (CEA cell adhesion molecule 1)
- CRHR2 (corticotropin releasing hormone receptor 2)
- CX3CR1 (C-X3-C motif chemokine receptor 1)
- DGCR (DiGeorge syndrome chromosome region)
- ELN (elastin)
- GH1 (growth hormone 1)
- IL6 (interleukin 6)
- KCNJ6 (potassium inwardly rectifying channel subfamily J member 6)
- LHX1 (LIM homeobox 1)
- LTBP1 (latent transforming growth factor beta binding protein 1)
- SMAD4 (SMAD family member 4)
- MBL2 (mannose binding lectin 2)
- NHS (NHS actin remodeling regulator)
- NPR1 (natriuretic peptide receptor 1)
- NPR3 (natriuretic peptide receptor 3)
- PIK3CB (phosphatidylinositol-4,5-bisphosphate 3-kinase catalytic subunit beta)
- PIK3CD (phosphatidylinositol-4,5-bisphosphate 3-kinase catalytic subunit delta)
- PIK3CG (phosphatidylinositol-4,5-bisphosphate 3-kinase catalytic subunit gamma)
- PKD1 (polycystin 1, transient receptor potential channel interacting)
- RAF1 (Raf-1 proto-oncogene, serine/threonine kinase)
- REN (renin)
- SOX11 (SRY-box transcription factor 11)
- TBX1 (T-box transcription factor 1)
- HNF1B (HNF1 homeobox B)
- TIAM1 (TIAM Rac1 associated GEF 1)
- TNNI3 (troponin I3, cardiac type)
- TNXB (tenascin XB)
- FZD4 (frizzled class receptor 4)
- DDX18 (DEAD-box helicase 18)
- MED23 (mediator complex subunit 23)
- ABCC9 (ATP binding cassette subfamily C member 9)
- ZHX2 (zinc fingers and homeoboxes 2)
- LPAR3 (lysophosphatidic acid receptor 3)
- EFEMP2 (EGF-like fibulin extracellular matrix protein 2)
- KIDINS220 (kinase D interacting substrate 220)
- TRIB3 (tribbles pseudokinase 3)
- LGR6 (leucine rich repeat containing G protein-coupled receptor 6)
- FSD1 (fibronectin type III and SPRY domain containing 1)
- FSD1L (fibronectin type III and SPRY domain containing 1 like)
- IL33 (interleukin 33)
- MRGPRX3 (MAS related GPR family member X3)
- MRGPRX4 (MAS related GPR family member X4)
- GPR151 (G protein-coupled receptor 151)
- OXER1 (oxoeicosanoid receptor 1)
- GPRC6A (G protein-coupled receptor class C group 6 member A)
- MRGPRX1 (MAS related GPR family member X1)
- VN1R17P (vomeronasal 1 receptor 17 pseudogene)
- GPR166P (G protein-coupled receptor 166, pseudogene)

Disease: Cardiovascular Abnormalities
UMLS: C0243050
